# autosomal recessive limb-girdle muscular dystrophy type 2D

Organism: Xenopus laevis
Source: Alliance of Genome Resources disease annotations
Evidence codes: IEA electronic annotation

An autosomal recessive limb-girdle muscular dystrophy that has material basis in homozygous or compound heterozygous mutation in the alpha-sarcoglycan gene (SGCA) on chromosome 17q.

Associated genes (3):
- dag1.L (dystroglycan 1 L homeolog): implicated via orthology, IEA based on DAG1 (Hsa)
- dag1.S (dystroglycan 1 S homeolog): implicated via orthology, IEA based on DAG1 (Hsa)
- sgca.L (sarcoglycan alpha L homeolog): implicated via orthology, IEA based on SGCA (Hsa)

Identifier: DOID:0110278
Synonyms: adhalinopathies; alpha-sarcoglycanopathies; alpha-sarcoglycanopathy; DMDA2; Duchenne-like autosomal recessive muscular dystrophy type 2; LGMD2D
Parent terms: is a cardiomyopathy; is a autosomal recessive limb-girdle muscular dystrophy; is a Respiration Disorders
